Organism: Homo sapiens
Source: Harmonizome dataset GTEx Tissue-Specific Aging Signatures
Set type: tissue sample
Association: gene-tissue sample associations by differential expression of gene across tissue samples
Measurement: gene expression by RNA-seq

Increased expression (122):
- EYA4 (EYA transcriptional coactivator and phosphatase 4)
- EVI5 (ecotropic viral integration site 5)
- SEZ6 (seizure related 6 homolog)
- TCIM (transcriptional and immune response regulator)
- L3MBTL4 (L3MBTL histone methyl-lysine binding protein 4)
- RGS2 (regulator of G protein signaling 2)
- LINC00294 (long independently transcribed non-coding RNA 294)
- STAU2 (staufen double-stranded RNA binding protein 2)
- VPS37A (VPS37A subunit of ESCRT-I)
- EMC2 (ER membrane protein complex subunit 2)
- CDR2L (cerebellar degeneration related protein 2 like)
- PRKCI (protein kinase C iota)
- C17orf58 (chromosome 17 open reading frame 58)
- DESI2 (desumoylating isopeptidase 2)
- DNAAF11 (dynein axonemal assembly factor 11)
- PIGX (phosphatidylinositol glycan anchor biosynthesis class X)
- KIAA1191 (KIAA1191)
- PTS (6-pyruvoyltetrahydropterin synthase)
- FAM8A1 (family with sequence similarity 8 member A1)
- RNF14 (ring finger protein 14)
- ID4 (inhibitor of DNA binding 4)
- GET1 (guided entry of tail-anchored proteins factor 1)
- TOB2 (transducer of ERBB2, 2)
- STXBP4 (syntaxin binding protein 4)
- TBX18 (T-box transcription factor 18)
- ALS2 (alsin Rho guanine nucleotide exchange factor ALS2)
- SLC2A13 (solute carrier family 2 member 13)
- TFAP2A (transcription factor AP-2 alpha)
- PLCE1 (phospholipase C epsilon 1)
- NAPB (NSF attachment protein beta)
- FAM120AOS (family with sequence similarity 120 member A opposite strand)
- IFRD1 (interferon related developmental regulator 1)
- LRP6 (LDL receptor related protein 6)
- DYNC2LI1 (dynein cytoplasmic 2 light intermediate chain 1)
- CTTNBP2NL (CTTNBP2 N-terminal like)
- HOOK3 (hook microtubule tethering protein 3)
- LHFPL4 (LHFPL tetraspan subfamily member 4)
- WASL (WASP like actin nucleation promoting factor)
- PTK2 (protein tyrosine kinase 2)
- ZNRF1 (zinc and ring finger 1)
- RNF10 (ring finger protein 10)
- DYNLT3 (dynein light chain Tctex-type 3)
- SCG5 (secretogranin V)
- OTUD7B (OTU deubiquitinase 7B)
- UMAD1 (UBAP1-MVB12-associated (UMA) domain containing 1)
- RAB6A (RAB6A, member RAS oncogene family)
- SYBU (syntabulin)
- STK3 (serine/threonine kinase 3)
- TMEFF2 (transmembrane protein with EGF like and two follistatin like domains 2)
- JUND (JunD proto-oncogene, AP-1 transcription factor subunit)
- GAS2L3 (growth arrest specific 2 like 3)
- AK6 (adenylate kinase 6)
- TMLHE (trimethyllysine hydroxylase, epsilon)
- EIF4E3 (eukaryotic translation initiation factor 4E family member 3)
- TTR (transthyretin)
- OPHN1 (oligophrenin 1)
- PDGFA (platelet derived growth factor subunit A)
- BTG3 (BTG anti-proliferation factor 3)
- CCN2 (cellular communication network factor 2)
- UAP1 (UDP-N-acetylglucosamine pyrophosphorylase 1)
- PACSIN2 (protein kinase C and casein kinase substrate in neurons 2)
- LRRC57 (leucine rich repeat containing 57)
- WHRN (whirlin)
- DYNC2I1 (dynein 2 intermediate chain 1)
- ASPA (aspartoacylase)
- ARHGAP44 (Rho GTPase activating protein 44)
- SIPA1L2 (signal induced proliferation associated 1 like 2)
- PARD3B (par-3 family cell polarity regulator beta)
- ANK3 (ankyrin 3)
- MLLT3 (MLLT3 super elongation complex subunit)
- SNX24 (sorting nexin 24)
- ZHX1 (zinc fingers and homeoboxes 1)
- GAREM1 (GRB2 associated regulator of MAPK1 subtype 1)
- TLCD4 (TLC domain containing 4)
- JUN (Jun proto-oncogene, AP-1 transcription factor subunit)
- PRRG1 (proline rich and Gla domain 1)
- NFIB (nuclear factor I B)
- MYOT (myotilin)
- YAP1 (Yes1 associated transcriptional regulator)
- RARA-AS1 (RARA antisense RNA 1)
- DNAJC1 (DnaJ heat shock protein family (Hsp40) member C1)
- RNF11 (ring finger protein 11)
- SNX7 (sorting nexin 7)
- FAM13A (family with sequence similarity 13 member A)
- SBDS (SBDS ribosome maturation factor)
- CYTH3 (cytohesin 3)
- EPB41L5 (erythrocyte membrane protein band 4.1 like 5)
- BORCS7 (BLOC-1 related complex subunit 7)
- CAST (calpastatin)
- MTX2 (metaxin 2)
- SANBR (SANT and BTB domain regulator of CSR)
- VTI1B (vesicle transport through interaction with t-SNAREs 1B)
- LNPK (lunapark, ER junction formation factor)
- PHKA1 (phosphorylase kinase regulatory subunit alpha 1)
- SERAC1 (serine active site containing 1)
- C4orf36 (chromosome 4 open reading frame 36)
- MEGF9 (multiple EGF like domains 9)
- IFT43 (intraflagellar transport 43)
- APP-DT (APP divergent transcript)
- UBXN2A (UBX domain protein 2A)
- FZD1 (frizzled class receptor 1)
- SNX33 (sorting nexin 33)
- JDP2 (Jun dimerization protein 2)
- CPEB3 (cytoplasmic polyadenylation element binding protein 3)
- TRMT9B (tRNA methyltransferase 9B (putative))
- ERRFI1 (ERBB receptor feedback inhibitor 1)
- WASL-DT (WASL divergent transcript)
- LIN52 (lin-52 DREAM MuvB core complex component)
- RCAN1 (regulator of calcineurin 1)
- KCTD9 (potassium channel tetramerization domain containing 9)
- TENT5A (terminal nucleotidyltransferase 5A)
- CTPS2 (CTP synthase 2)
- RUFY1-AS1 (RUFY1 antisense RNA 1)
- SETD3 (SET domain containing 3, actin N3(tau)-histidine methyltransferase)
- AP3S1 (adaptor related protein complex 3 subunit sigma 1)
- ST7 (suppression of tumorigenicity 7)
- PTPN21 (protein tyrosine phosphatase non-receptor type 21)
- ABCA10 (ATP binding cassette subfamily A member 10)
- SEPTIN8 (septin 8)
- ITGA8 (integrin subunit alpha 8)
- LEPROT (leptin receptor overlapping transcript)
- WNT11 (Wnt family member 11)

Decreased expression (203):
ZNF469, ZIK1, LEF1, GZMM, LRRC61, SELPLG, TIPE2, CD300A, ATG9B, CSF2RA, CFP, LAMP3, TWNK, IGHV1-2, NLRP3, GEMIN4, SBK1, TRBV7-9, SPNS3, NEIL2, HCST, CD4, ZNF549, TRBV20-1, DDX28,
TRBV29-1, LINC02235, TP53, PATZ1, PHACTR1, LINC02615, ITGB2, CD5, GIMAP1, ABI3, P2RY13, TREML2, TMEM272, ABTB3, TRBV19, TDP1, CCR7, LAIR1, CETP, MIR3142HG, CD163L1, CCR6, MMP12, MADCAM1, SELL,
WDR77, RGS19, GRAP, SLC2A1, P2RY8, CD3G, SIRPG, IGSF6, GPR132, LINC00861, SLAMF8, POLE3, SH3TC1, LYPD3, IL4I1, S1PR4, IGHG3, NRROS, GIMAP6, CNN2, GMFG, CDC25B, UTP25, QTRT2, TSPAN32,
CHI3L2, PLA2G2D, RIOX1, ZNF304, MIR3667HG, IGHD, PTAFR, SNX20, ST3GAL1, TRBC2, UBIAD1, NOL11, MIR9-3HG, CSTF1, MCM5, CR1, TACC3, ZNF101, ZBTB39, FOXP3, C16orf54, C11orf21, GIMAP5, MCM2, ZNF551,
TSPOAP1-AS1, DNASE1L3, PRMT6, NSMAF, LST1, SIRPB1, RAE1, DBR1, TRAC, GPSM3, CAPG, NUP93, AIF1, TARS2, COTL1, LTA, MFNG, SH2B2, SIT1, TRPM2, LINC01963, CHRM3-AS2, CD3D, CCL23, TIFAB,
KLHDC7B, JAML, PIK3CG, UCP2, CCL22, NLRC4, LCP2, CASS4, TRAV17, LINGO4, CD86, LY86, TRBV23-1, PDE6G, SPI1, OBSCN-AS1, FERMT3, ZNF154, MCM6, ZNF792, CD8A, POLR1B, ZNF430, FAM78A, ZNF256,
PRPF19, EFTUD2, PRKCQ, ACP5, SMYD5, CD3E, KCNJ10, ALKBH4, HAVCR2, TIMD4, IDO2, SPN, FOLR2, CORO1A, PLA2G7, SYT15, STK26, FYB1, PIK3R5, TP53RK, GPC2, DOK1, RAB33A, MRM2, SPOCK2,
PLD4, CCL18, TRBV5-1, IL2RA, ICAM3, ZNF544, DPH2, CROCC2, TRAV13-1, IL24, APBA2, HROB, MCM3, CD180, ARHGAP30, TLR1, TRBC1, SEMA7A, CBX4, CD6, LINC00954, GIMAP7, DNMT3A, IGFALS, ZNF418,
PFAS, GNGT2, RRP1B

Gene list: GTEx SmallIntestine 20-29 vs 60-69
aging signature described by "GTEx [Tissue] [Background Age] vs [Sample Age]" (Genotype Tissue Expression)
